Plastid
Homo sapiens, Harmonizome dataset COMPARTMENTS Text-mining Protein Localization Evidence Scores 2025

Any member of a family of organelles found in the cytoplasm of plants and some protists, which are membrane-bounded and contain DNA. Plant plastids develop from a common type, the proplastid. (Gene Ontology, GO_0009536)

Link: http://amigo.geneontology.org/amigo/term/GO:0009536
Set type: cellular component
Association: protein-cellular component associations from automated text-mining of biomedical literature
Measurement: association by text-mining

Genes (1000):
CLPP, MATK, RPS16, GLIS3, MYB, GGPS1, YME1L1, BFSP2, APEX1, RPL32, PCDHGA5, PCDHB16, AMY2A, ZNF346, HSPA4, AMY1B, PRODH, PRH1, RPS2, HSPD1, PRH2, RPS19, AMY2B, BCKDHA, PCDHB11,
CYP26A1, FBF1, FDPS, LOC102724560, SFRP4, HSP90AA1, HSP90AB1, DET1, HBS1L, ADCY10, GAPDH, ALDH18A1, SP100, UGP2, NDUFAF3, HPGDS, GSR, ATP5IF1, GPR152, RPS15, MTERF1, GLRX, HMGA1, PXDNL, CRY1,
DMTN, RPL22, LOX, GLUL, SAMM50, SLCO6A1, CALM3, SNRK, SLC25A1, GDPGP1, ACSL1, HSPE1, DGAT1, TKT, GUSB, R3HCC1L, MYC, KDELR1, GOLPH3, HSPB6, TKTL1, RPS3, FDFT1, PPA1, TBL1X,
EEF1A1, TKTL2, CALML3, SCD, GABARAPL2, OXA1L, MBOAT2, RPL36, MVK, GABARAPL1, RPS8, CALML5, CALML4, CALML6, KRT76, TYRP1, PPP3R2, H6PD, NFYB, CRY2, EBF3, HMGCR, AGO1, RPL14, IFNA17,
TPI1, FDX1, ALAD, PPIG, PMVK, ELP6, GPX7, CLPB, AANAT, PTGS1, LINS1, GPX3, EEF1A2, SLC11A1, GPX2, GPX5, HAO1, GPX6, DHFR, FDXR, TCF15, ACOX1, ACSL6, KAT6B, HSPA6,
PAPSS1, GPX8, ANKRD49, TGFBI, PPOX, PSMD5, GBE1, RPS11, ATP5F1E, PGC, RPIA, DNAJB1, RPS10, PRORP, CYP1A2, SRP54, ATP12A, ATP4A, PHGDH, PNPT1, PAPSS2, ADH5, SHMT1, NOC2L, MGAM2,
SLC26A2, MVD, EBF1, IDI1, NFS1, SLC35A2, LAP3, PKM, PGK2, EBF2, DICER1, NOA1, MGAM, UROD, BBX, PIF1, PCNX4, NFYC, GLO1, PROM1, AARS1, OXSM, INS, TBX22, CYP24A1,
GPKOW, SHMT2, SKP1, DNAH8, TRO, CHORDC1, CYB5A, CPOX, PGK1, NIT2, MDH2, LGALS4, RPL12, ACE, RPS14, RAD51, AGO4, CYB5B, LPCAT3, ASMT, RPL4, BBOX1, FECH, FBP1, ACO1,
KLK15, H2BC21, CYCS, SERPINA3, GRPEL1, ACO2, RPS18, ALDH4A1, CLPS, CRPPA, HMBS, MT1E, SOAT1, CTRB1, CTRB2, HSD17B8, MAPK6, CHD7, NFYA, ZBTB25, UQCRFS1, ABI3, TRIT1, UGT3A2, TOMM40,
POLR2B, UGT3A1, MTR, RPE, PFAS, EARS2, CD24, NAA15, RPEL1, TBX1, FDX2, SPOCK1, MRRF, DDB1, UPRT, LACC1, CLPX, CS, ACSL5, NFU1, EEF2, DBI, AGL, ADH1A, RAP2A,
CIAO3, ACLY, ALDH5A1, CD44, MORN1, UGDH, EBF4, DGAT2, IDI2, CRYZ, PDF, ISCU, TARS3, VCP, GLYATL1, DHFR2, FHDC1, VDAC1, NRIP1, EPRS1, ASNS, ATAT1, TP53, H2AC19, FRK,
IGSF9, TARS1, ALDH1A1, TARS2, RPL5, GET3, H2AC20, DNAAF2, REEP5, MYBPH, TALDO1, IDH1, TSPO, ISCA1, PLPP6, HSPA8, ATG7, IDH2, H3-4, RPL3, GLRX5, TFAP2A, FAM20C, HADHB, PLPP2,
ANPEP, ACSL4, MRS2, CA3, ATAD1, TXK, SPINK1, MAPK4, GAPDHS, P4HB, AKT1, GFM1, QARS1, H3-3B, H3-7, PEPD, ACSL3, H3-5, CA8, AHCY, TRNT1, GLYCTK, C1S, GPT, OTUB2,
OAT, ACAA1, CA5A, NTSR1, NANOG, F9, TMEM37, SLC4A7, YBEY, LAX1, SEC61A1, TUB, TIMM17A, WIPI1, IL6, CD4, SLC25A21, GLRX3, SQLE, GPLD1, MAP2K5, COMT, MAF, LSM4, RHOD,
PEX10, EIF1B, CIRBP, ICE1, ERVW-1, ANXA8L1, CCNL2, SLC25A18, CA1, MIOX, RAN, SARS2, AASS, CARS1, FSD1, TNF, TFF3, ISYNA1, FA2H, HAP1, PEBP1, SOAT2, SARS1, DNAL1, NPR1,
PLPP3, SLC39A1, ERV3-1, SLC1A5, TNFRSF10B, ENO1, AGO2, FADS2, ERVFRD-1, ENO2, HAGH, MAT1A, SLC31A2, PRDX2, TECR, CA6, CA7, NADK, IFNG, PPA2, IARS2, AMT, CDIPT, EIF4A1, CAMTA2,
CALR, PFKL, TCP1, GSX1, SLC6A8, CARS2, PNLIP, EIF1, FSD2, VARS2, NUS1, CUL1, GTF3A, PEX11A, PCSK5, POGK, CTDSPL, OTUB1, HTRA1, KARS1, HSD17B12, SYCP2, NARS2, MOCOS, DACT1,
TFDP3, SERF1A, ACACB, CD8A, TSFM, ISCA2, GET1, EPCAM, ATM, SOX2, LRBA, FKBP2, CA5B, ACAA2, LGALS1, CA14, JUN, DERL1, NUCB1, MTOR, PARS2, MARS1, ABCB4, H4C7, EDF1,
H2AZ1, IL1B, PAICS, PIK3CA, LPO, EIF4A2, CHPT1, MRPL58, IARS1, RPL6, PNMA6A, TXNL4B, ATG3, MUSK, CSE1L, PGM1, PEX5, H4C15, CASP3, SRRT, DNAJC22, PGLS, HSPA1B, PIK3CG, LARS1,
CA13, MCAT, MMP10, IL10, ATOX1, PIK3CB, NADK2, HSPA9, CLSTN1, NARS1, SRI, VARS1, PYGB, STIP1, EGF, RPS5, ADAT3, OGDH, LYRM4, TMBIM6, CHIT1, NAA10, PFN4, PNMA1, TGFB1,
PPP3R1, PFN3, CA2, PYGL, CTNNB1, GLDC, PFKM, BHMT2, SCGB1D2, SMARCA2, KRT32, SLC10A3, CNDP2, CHRM2, SLC35B2, DTD1, PPP4R3B, POLI, REPIN1, ABCG2, FEN1, NXN, ACACA, OPHN1, BOLA1,
HMOX1, RACK1, PRPF19, MAPK3, NBR1, MMP11, ERBB2, HPD, POU5F1, PYGM, UBA52, SDHC, APP, RPS21, SRMS, RPL21, DROSHA, EEF1B2, TSTD1, ZNF77, AGPS, FAR1, PFN1, AOX1, YARS2,
STUB1, SDHD, GUK1, MYH14, LARS2, HSPA2, ZKSCAN7, PEX19, PGM2, MB, AZIN2, SCAI, HMGCS1, FXN, XDH, EMG1, SNRPA1, TYR, DNMT1, ALG11, RPS13, ICE2, ANK2, ALDH7A1, PYCR1,
ABCB1, FMO1, ACSS2, RPS12, CD151, CD55, ANK1, CANX, GGH, ADH1B, HARS1, TRIM25, AGFG1, GATA5, NAA50, SLC50A1, DHODH, GRID1, GATM, PSAT1, MTFMT, SLC38A5, BCL2, PAQR7, PIK3C2A,
SP3, OXCT1, STAT3, FANCD2, NIT1, DLL3, WARS2, EIF4E, BAG1, ATG5, DHRS2, EGFR, CETN1, CA12, CHMP2A, LPP, TBP, HNMT, SLC31A1, NAA60, CCDC80, BAX, PIWIL4, PIWIL1, ATG12,
WARS1, FBL, MSRB1, MAT2A, SUCO, ELOVL5, HSPB8, FCER2, PCNA, NAA30, PLAC8, SUCLG2, CYP51A1, FAU, OPN1LW, MND1, LIAS, GPT2, DNAI7, TOMM22, DAD1, ZNF763, BCAT1, NISCH, CHIA,
GABARAP, IBA57, MTERF2, HDAC9, CIAPIN1, ZNF629, SRC, PDHB, ERC2, TPM3, MAP3K1, TOMM70, CDA, ETF1, TPT1, ENO4, ACOX3, ZNF44, ZNF501, CBX8, ZNF436, YARS1, PAF1, OSTF1, CPNE1,
ZNF569, SLC7A3, PSMD4, PAPOLB, NOP53, CHMP1A, GCG, MARS2, CCS, SERPINB9, ADAT2, PAPOLG, PAPOLA, ARG2, MTERF3, PEX6, SMARCA4, GSX2, TBXAS1, CWC15, INPP1, RCC1, SLC26A3, CAGE1, PTGDR,
PKLR, DENND2B, TGM7, APEH, CHKA, CES1, ALK, PMEPA1, PNMA2, SHLD1, CAMTA1, HHAT, TOMM20, SRSF1, XPO1, ESR1, ITGA6, GBA1, DNAJC19, REL, FOS, HMGCS2, GUF1, ANK3, PTEN,
PPIH, FUS, PIK3C3, PGLYRP2, FAM170A, TAMM41, DOK7, ATP5PO, NECTIN3, COX11, TUBA3D, NAA80, ENPEP, SERPINA10, ACSS1, SORD, SHC2, AMY1C, ABCE1, YBX1, RARS2, COMMD3-BMI1, IL17C, GRID2, AMY1A,
XPNPEP3, SFMBT1, MLEC, DR1, CHCHD7, EXOSC1, SOD2, GALE, CTSD, GIPC1, GPR161, POLR2A, GSTM1, ASZ1, ST8SIA4, MPZ, HPSE, ACSBG1, ENPP1, MSRB2, AASDHPPT, TRMT10C, RPS7, AOC1, CYP3A4,
TPSAB1, MORC1, RHAG, P3H3, CUL3, TMC6, RPS6, TWIST1, ATP6AP1, MISP, POLA1, MED28, PRDX5, BCO1, CD200, CD2, FUT2, HIF1A, HCCS, H2BC3, ULK1, CXCL8, ALPP, BIN2, PPBP,
CTSB, HSCB, TLR4, GYG1, KAT2A, DNM1L, GTPBP1, SLC20A1, GCSH, DHX9, ECHS1, PEX7, SOD1, NXNL2, EXO1, TUBA4A, CHRDL2, NAA40, ELAC2, CTSS, TCF20, F8, PGP, SERPINA1, MAP2K2,
CTRL, CHCHD4, FN1, ALKBH6, HSPA1A, AOC3, CA4, ADSL, CTTNBP2, ALKBH1, PPP1R8, ACE2, H2BC4, ALPG, BECN1, ELF3, KAT2B, UXS1, NAA20, CDC5L, UBP1, H2BC17, H2BC26, CA9, GPD1,
CAMLG, SMR3B, UAP1, PEX16, CENPA, HSPBP1, AMIGO1, SLITRK1, ARHGEF4, CDS2, H2BC11, NFKB1, HSPB3, PCK2, DNM1, COPS2, IL1A, ACP3, RAB5A, TIMM9, IL2, TUBA1C, RAD51B, HSP90B1, UROS,
CD274, IL4, TUBAL3, TREH, SLC35B3, OPRM1, GALK1, CD177, GFER, HYPK, SIRT1, BLVRA, LRPPRC, ATG10, TUBA3E, RPTOR, GZMM, RPL19, H2BC18, H2BK1, H2BC9, MITF, MAP1LC3A, H2BW1, H2BW2,
H2BC12L, AHCYL2, HOOK3, LONP1, MAP2K1, H2BC13, NAT8, BSCL2, DEFB103A, H2BC1, H2BC14, COX4I1, MOSPD3, SUB1, HSPA5, MRPS7, GALM, PLEK, ANXA5, EIF2S1, IMMT, H2BC15, TAX1BP3, ARFIP2, RPS6KB1,
SUMO1, DNPEP, UGT1A5, RPS9, UGT1A3, LOC107987479, H2BC12, H2BC5, PLAT, CFB, EIF5A2, DNLZ, PAX6, CTPS1, PGA4, ZNF644, TTC1, SFTPA1, HDDC3, GH1, PTGS2, PEX2, ARHGAP9, GLS2, TMPRSS11D,
MMUT, PPP1R3A, MANBA, BCO2, SEC24B, EIF4G1, GMDS, FAM107B, ASPN, BARX1, FGB, CTDSP2, SUGT1, CXCR4, SRXN1, RELA, TWNK, IREB2, ABI1, PGR, HM13, MTIF2, MSH5, DHPS, FURIN,
AGPAT1, LSM2, POU2F3, TUBA8, MAP1LC3B, PDSS1, MAPK1, CHML, FASTK, TCEA1, GAS2, FASTKD4, QPRT, RBM8A, MC3R, LTF, FZR1, UGT1A9, ALDOB, ITPK1, XPR1, MMS19, GATB, GTPBP4, NCBP2
